# ABplpaapppp

Organism: Caenorhabditis elegans
Source: WormBase anatomy annotations

embryonic cell

Genes expressed here (4):
- egl-18 (Putative transcription factor egl-18): WBPaper00004833
- ten-1 (EGF-like domain-containing protein;Teneurin-1;Tox-GHH domain-containing protein): WBPaper00025239
- elt-6 (Transcription factor elt-6): WBPaper00004833
- hcp-3 (Histone H3-like centromeric protein hcp-3): uncertain, WBPaper00005281

Identifier: WBbt:0006336
Parent terms: is a embryonic cell
